Phenotype: hemarthrosis
Species: Rattus norvegicus
Database: Rat Genome Database, Mammalian Phenotype annotations
Description: bleeding into a joint space
Identifier: MP:0005245
Synonyms: haemarthrosis
Parent terms: is a internal hemorrhage; is a abnormal joint physiology

Genes whose perturbation gives this phenotype (1):
- F8 (coagulation factor VIII): PMID:27060449; PMID:31899798
